GO term: metallodipeptidase activity
Species: Pseudomonas aeruginosa PAO1
Database: Gene Ontology annotations
Description: Catalysis of the hydrolysis of a dipeptide by a mechanism in which water acts as a nucleophile, one or two metal ions hold the water molecule in place, and charged amino acid side chains are ligands for the metal ions.
Identifier: GO:0070573
Synonyms: metallo-exo-dipeptidase activity; metalloexodipeptidase activity
Parent terms: is a metalloexopeptidase activity; is a dipeptidase activity
Aspect: molecular function
Evidence codes: IEA electronic annotation

Genes annotated directly (2):
- PA5396 (hypothetical protein): enables, IEA
- PA2393 (dipeptidase): enables, IEA
